short-chain fatty acid transmembrane transporter activity (GO:0015636)
Mus musculus, miEAA, GO Annotations indirect mature

microRNAs (15):
- mmu-miR-1187
- mmu-miR-1198-5p
- mmu-miR-201-5p
- mmu-miR-297a-5p
- mmu-miR-297b-5p
- mmu-miR-297c-5p
- mmu-miR-29a-3p
- mmu-miR-466a-5p
- mmu-miR-466d-5p
- mmu-miR-466e-5p
- mmu-miR-466i-5p
- mmu-miR-466k
- mmu-miR-466l-5p
- mmu-miR-466p-5p
- mmu-miR-511-3p
